Organism: Rattus norvegicus
Source: miEAA, miRBase Seed family mature

microRNAs (1):
rno-miR-141-5p

microRNA set: CCAUCUU
